Organism: Homo sapiens
Source: ChEA3 tissue library, liver
Content: genes co-expressed with the factor in samples of this tissue

Co-expressed genes (300):
USF3, WWP1, ZNF507, UBR3, PIK3R1, AKAP9, PUM2, COBLL1, PHF3, VCPIP1, VWA8, MAGI3, ITPR2, B4GALNT2, BLTP3B, XRN1, MED13, ATXN7, CCDC125, PURA, BLTP1, MAP3K2, SHPRH, ZBTB10, SLC10A5,
RC3H1, PHC3, KANSL1L, IQGAP2, PSD3, LRP6, BAZ2B, BICRAL, VPS13B, SPG11, PDE3B, LMBRD2, SETD2, DMXL1, SLC30A10, RALGAPA1, RP11-536C10.3, NDUFS1, ANKHD1, A1CF, FBXL4, ABCA6, ABCB11, KLF12, UBN2,
SOX5, CHD9, INO80D, ZFHX4, ZBTB20, YTHDC2, DOP1A, MARF1, RALGAPA2, ZHX1, ASXL2, BRWD1, TNRC6A, RP4-682C21.2, ZBTB37, FRRS1, ANKRD17, ARHGEF12, UBR2, SH3D19, RREB1, PLEKHM3, SORBS2, MYO1B, DDI2,
MKRN5P, NEK4, ATAD2B, NFX1, PIK3C2G, LDLRAD4, NHLRC2, ZNF252P, MON2, LCLAT1, ZKSCAN1, NIPBL, FAM228B, RMND5A, CPS1, RICTOR, PANK3, ITSN2, ELK4, BDP1, BRAF, CPEB4, TIGD1, LARP4, SIK3,
MLLT10, RBM33, MPDZ, APOB, DENND11, ZNF782, RP11-274B21.1, MAST4, RALGPS2, FGD4, TRIM33, NANOGP4, RAB11FIP1P1, ZNF471, SORL1, NR5A2, CNOT6L, DICER1, TUT7, INVS, NFAT5, TAB3, LATS1, WFDC11, FAM47E,
ADAMTSL3, CCDC144A, KMT2C, F5, RPL7P14, SIK2, LPIN2, SETBP1, FRK, POU2F1, SERINC5, ZNF704, PPP1R12B, GOLGB1, CARF, KANK1, TRPM7, MAGI1, INTU, NF1, AFF1, IRS1, PPP4R3B, EFR3A, ARFGEF1,
RAPH1, MRTFB, ZNF493, CILK1, ENTPD5, NNT, ACOX1, APOL6, BIRC6, INSR, PTAR1, LYST, SORBS1, CREBBP, ZBTB44, AASS, AC104058.1, RP11-484L7.2, RP1-76C18.1, ERBIN, TOR1AIP2, FNIP2, MKLN1, KLHL24, ATXN1,
KRIT1, MIA3, UTRN, ERVW-1, MTSS1, PARP14, TBCK, KIAA0825, ZNF33A, ZNF780B, LONP2, TAB2, FNIP1, SRD5A1, TPM3P7, CYP3A5, SETD7, EPC2, SLC2A2, ST6GAL1, AC004945.1, FNDC3A, CLN5, CREBRF, LEPR,
WDR7, ZCCHC2, VPS13D, TBCEL, ZNF280D, PPARA, EHBP1, SNRPGP4, RP11-737O24.3, AHR, PUS10, TAS2R30, ADAM32, PARD3B, ARHGAP35, SNTB1, TET2, RNF169, FMO5, CNTLN, SLC22A25, COX5BP3, PHLPP1, ATG2B, RORA,
RGPD8, RELCH, TMEM170B, TFPI, SMARCE1P1, AR, SLC7A2, RP11-188C12.2, DEPDC5, TRAPPC8, CAPS2, SLC35D1, GADL1, NOPCHAP1, AFF4, UNC80, ZNF148, FRS2, DIAPH2, FBXO15, TOMM70, ABCA8, RAPGEF6, KIAA1328, CLCN5,
PRSS48, RB1CC1, CCDC144BP, PLEKHA5, RNF152, KCTD9P5, STRN, ITCH, RP11-203I2.2, VPS54, ASH1L, BRD10, AC079807.3, ZCCHC14, YBX1P3, C3orf22, CTD-2553L13.7, KCND3, STK3, PROX1, ZNF562, OTUD4, RPL7L1P10, ZNF264, SYNJ1,
PCM1, ZNF254, POU5F2, AC003080.4, SEC24B, LPP, OMG, RP11-400G3.5, PPARGC1A, DTX3L, ILF2P1, ZNF407, TMEM182, ABAT, CCNT2, SSX7, SMAD4, KIAA1671, ABI2, RP11-403E24.1, ZNF445, RP11-443F16.1, SCAF11, ZNF441, AKAP6

Transcription factor: NCOA2 (nuclear receptor coactivator 2)
